Organism: Homo sapiens
Source: Harmonizome dataset Pathway Commons Protein-Protein Interactions
Set type: interacting protein
Association: protein-protein associations from low-throughput or high-throughput protein-protein interaction data
Measurement: association by data aggregation

Genes (13):
- DGKA (diacylglycerol kinase alpha)
- IRS2 (insulin receptor substrate 2)
- SLA2 (Src like adaptor 2)
- IRS1 (insulin receptor substrate 1)
- PIK3CA (phosphatidylinositol-4,5-bisphosphate 3-kinase catalytic subunit alpha)
- SOS1 (SOS Ras/Rac guanine nucleotide exchange factor 1)
- IL21R (interleukin 21 receptor)
- PIK3CB (phosphatidylinositol-4,5-bisphosphate 3-kinase catalytic subunit beta)
- PARP2 (poly(ADP-ribose) polymerase 2)
- JAK3 (Janus kinase 3)
- SHC1 (SHC adaptor protein 1)
- SOS2 (SOS Ras/Rho guanine nucleotide exchange factor 2)
- FBXO25 (F-box protein 25)

Set: IL21
interleukin 21. This gene encodes a member of the common-gamma chain family of cytokines with immunoregulatory activity. The encoded protein plays a role in both the innate and adaptive immune responses by inducing the differentiation, proliferation and activity of multiple target cells including macrophages, natural killer cells, B cells and cytotoxic T cells. Dysregulation of this gene plays a role in multiple immune-mediated diseases including lupus, psoriasis and chronic inflammatory diseases. Alternatively spliced transcript variants encoding multiple isoforms have been observed for this gene. [provided by RefSeq, Dec 2011] (NCBI Entrez Gene Database, 59067)
Link: http://www.ncbi.nlm.nih.gov/gene/59067
